Organism: Drosophila melanogaster
Source: Gene Ontology annotations
Aspect: biological process
Evidence codes: IMP mutant phenotype

Genes annotated directly (2):
- rho (rhomboid): involved in, IMP (has input Mad; occurs in ectoderm; happens during embryo development) PMID:28628612
- Egfr (Epidermal growth factor receptor): involved in, IMP (has input Mad; occurs in ectoderm; happens during embryo development) PMID:28628612

Further genes annotated to more specific terms (7):
- Rac1 (Rac1)
- Cdc42 (Cell division cycle 42)
- Schip1 (Schwannomin interacting protein 1)
- Rho1 (Rho1)
- fry (furry)
- Cka (Connector of kinase to AP-1)
- bora (aurora borealis)

GO term: positive regulation of phosphorylation
Any process that activates or increases the frequency, rate or extent of addition of phosphate groups to a molecule.
Identifier: GO:0042327
Synonyms: up regulation of phosphorylation; up-regulation of phosphorylation; upregulation of phosphorylation
Parent terms: is a regulation of phosphorylation; is a positive regulation of phosphate metabolic process
Regulates: positively regulates phosphorylation
Child terms with annotated genes: positive regulation of protein phosphorylation (7); positive regulation of kinase activity (7)
